Gene set: PMC3964949 F3
Species: Homo sapiens
Database: Enrichr library PFOCR Pathways 2023
Study: PMC3964949
Set type: genes read from a pathway figure of a published paper
Resource: https://pfocr.wikipathways.org/

Genes (11):
TSC2, SYK, PTEN, MDM2, TLR4, RBL2, RHEB, TSC1, BAD, MTOR, BCR
